NLRP3
Homo sapiens, Harmonizome dataset Pathway Commons Protein-Protein Interactions

NLR family, pyrin domain containing 3. This gene encodes a pyrin-like protein containing a pyrin domain, a nucleotide-binding site (NBS) domain, and a leucine-rich repeat (LRR) motif. This protein interacts with the apoptosis-associated speck-like protein PYCARD/ASC, which contains a caspase recruitment domain, and is a member of the NALP3 inflammasome complex. This complex functions as an upstream activator of NF-kappaB signaling, and it plays a role in the regulation of inflammation, the immune response, and apoptosis. Mutations in this gene are associated with familial cold autoinflammatory syndrome (FCAS), Muckle-Wells syndrome (MWS), chronic infantile neurological cutaneous and articular (CINCA) syndrome, and neonatal-onset multisystem inflammatory disease (NOMID). Multiple alternatively spliced transcript variants encoding distinct isoforms have been identified for this gene. Alternative 5' UTR structures are suggested by available data; however, insufficient evidence is available to determine if all of the represented 5' UTR splice patterns are biologically valid. [provided by RefSeq, Oct 2008] (NCBI Entrez Gene Database, 114548)

Link: http://www.ncbi.nlm.nih.gov/gene/114548
Set type: interacting protein
Association: protein-protein associations from low-throughput or high-throughput protein-protein interaction data
Measurement: association by data aggregation

Genes (9):
- CARD8 (caspase recruitment domain family member 8)
- EIF2AK2 (eukaryotic translation initiation factor 2 alpha kinase 2)
- FAF1 (Fas associated factor 1)
- HSP90AA1 (heat shock protein 90 alpha family class A member 1)
- MAP1LC3A (microtubule associated protein 1 light chain 3 alpha)
- MAVS (mitochondrial antiviral signaling protein)
- NLRC4 (NLR family CARD domain containing 4)
- PYCARD (PYD and CARD domain containing)
- SUGT1 (SGT1 assembly cochaperone of MIS12 kinetochore complex)
